# cytoplasmic exosome (rnase complex)

Organism: Homo sapiens
Source: Harmonizome dataset GO Cellular Component Annotations 2015
Set type: cellular component

Complex of 3'-5' exoribonucleases found in the cytoplasm. (Gene Ontology, GO_0000177)

Genes (9):
DIS3L DIS3 GTPBP1 CARHSP1 DIS3L2 EXOSC3 SUPV3L1 PNPT1 EXOSC2

Link: http://amigo.geneontology.org/amigo/term/GO:0000177
